Organism: Homo sapiens
Source: miEAA, GO Annotations indirect mature

microRNAs (142):
hsa-miR-3668, hsa-let-7i-5p, hsa-miR-6832-5p, hsa-miR-6516-5p, hsa-miR-142-3p, hsa-miR-466, hsa-miR-543, hsa-miR-1260a, hsa-miR-6516-3p, hsa-miR-4789-3p, hsa-miR-548i, hsa-miR-3941, hsa-miR-202-3p, hsa-miR-548o-5p, hsa-miR-520c-3p, hsa-miR-188-3p, hsa-miR-548b-5p, hsa-miR-96-3p, hsa-miR-520e-3p, hsa-miR-4458, hsa-miR-4500, hsa-miR-6765-3p, hsa-miR-361-5p, hsa-miR-4703-3p, hsa-miR-603,
hsa-miR-548bb-5p, hsa-miR-548ae-5p, hsa-miR-513c-3p, hsa-let-7b-5p, hsa-miR-5192, hsa-miR-302c-3p, hsa-miR-548d-5p, hsa-miR-155-5p, hsa-miR-548au-5p, hsa-miR-4713-5p, hsa-miR-302e, hsa-miR-6758-5p, hsa-miR-520a-3p, hsa-miR-548a-5p, hsa-miR-629-3p, hsa-miR-4324, hsa-miR-376a-2-5p, hsa-miR-4719, hsa-miR-302a-3p, hsa-miR-5011-5p, hsa-miR-580-3p, hsa-miR-4301, hsa-miR-3924, hsa-miR-302d-3p, hsa-miR-373-3p,
hsa-miR-496, hsa-miR-6728-5p, hsa-miR-511-3p, hsa-miR-8076, hsa-miR-196a-5p, hsa-miR-31-3p, hsa-miR-6856-5p, hsa-miR-520d-3p, hsa-miR-664a-5p, hsa-miR-4644, hsa-miR-8074, hsa-let-7c-5p, hsa-miR-4666a-5p, hsa-miR-450b-5p, hsa-miR-302b-3p, hsa-let-7f-5p, hsa-miR-548y, hsa-miR-548am-5p, hsa-miR-329-3p, hsa-miR-3680-3p, hsa-miR-4802-5p, hsa-miR-548ar-5p, hsa-miR-1260b, hsa-miR-539-5p, hsa-miR-3926,
hsa-miR-455-3p, hsa-miR-20a-5p, hsa-miR-6867-3p, hsa-miR-548ak, hsa-miR-4287, hsa-miR-497-3p, hsa-miR-513a-3p, hsa-miR-2115-3p, hsa-miR-98-5p, hsa-miR-548ap-5p, hsa-let-7a-5p, hsa-miR-548aq-5p, hsa-miR-548ad-5p, hsa-miR-6504-3p, hsa-miR-6514-5p, hsa-miR-3622a-3p, hsa-miR-372-3p, hsa-miR-4469, hsa-miR-3143, hsa-miR-557, hsa-miR-190a-3p, hsa-miR-548as-5p, hsa-miR-3606-3p, hsa-let-7e-5p, hsa-miR-4451,
hsa-let-7g-5p, hsa-miR-548w, hsa-miR-1185-1-3p, hsa-miR-362-3p, hsa-miR-1185-2-3p, hsa-miR-196b-5p, hsa-miR-125b-5p, hsa-miR-7113-3p, hsa-miR-548ay-5p, hsa-miR-548h-5p, hsa-miR-548k, hsa-miR-4685-3p, hsa-miR-548ab, hsa-miR-3935, hsa-let-7f-2-3p, hsa-miR-769-5p, hsa-miR-4794, hsa-miR-590-3p, hsa-miR-4306, hsa-miR-4643, hsa-miR-507, hsa-miR-548s, hsa-miR-548av-5p, hsa-miR-944, hsa-miR-4251,
hsa-miR-4280, hsa-miR-559, hsa-miR-643, hsa-let-7d-5p, hsa-miR-3622b-3p, hsa-miR-8054, hsa-miR-548c-5p, hsa-miR-548l, hsa-miR-6871-5p, hsa-miR-3156-3p, hsa-miR-5187-5p, hsa-miR-520b-3p, hsa-miR-8485, hsa-miR-5580-5p, hsa-miR-548j-5p, hsa-miR-185-5p, hsa-miR-520f-3p

microRNA set: regulation of metabolic process (GO:0019222)
